# protein localization to meiotic spindle pole body

Organism: Candida parapsilosis CDC317
Source: Gene Ontology annotations
Aspect: biological process
Evidence codes: IEA electronic annotation

A process in which a protein is transported to, or maintained in, a location within a meiotic spindle pole body.

Genes annotated directly (3):
- CMD1 (calmodulin): acts upstream of or within, IEA
- CPAR2_202320 (centrin): acts upstream of or within, IEA
- YPT31 (Rab family GTPase): acts upstream of or within, IEA

Identifier: GO:1902441
Synonyms: protein localisation in meiotic spindle pole body; protein localisation to meiotic spindle pole body; protein localization in meiotic spindle pole body; protein location to meiotic spindle pole body
Parent terms: is a protein localization to spindle pole body; part of meiotic spindle pole body organization
